abnormal diapedesis
Mus musculus, Mouse Genome Informatics, Mammalian Phenotype annotations of single-gene genotypes

any anomaly in the passage of a leukocyte between the tight junctions of endothelial cells lining blood vessels, typically the fourth and final step of cellular extravasation

Identifier: MP:0030960
Parent terms: is a abnormal cellular extravasation

Genes whose perturbation gives this phenotype (3):
- Itgal (integrin alpha L): Itgal<tm1.1Mshi>/Itgal<tm1.1Mshi> PMID:20023213
- Ifng (interferon gamma): Ifng<tm1Ts>/Ifng<tm1Ts> PMID:11714835
- Ifngr2 (interferon gamma receptor 2): Ifngr2<tm1Pbro>/Ifngr2<tm1Pbro> PMID:11714835
